PROX1 (prospero homeobox 1)
Homo sapiens, ChEA3 tissue library, ovary

Content: genes co-expressed with the factor in samples of this tissue

Co-expressed genes (300):
SRRM5, IGHV1OR16-2, OR7A3P, RP11-440D17.2, AC005040.3, RP11-420O16.2, AC007237.2, AC241377.1, OR4D5, RP11-187E13.3, SRRM4, CHRM5, HTR5BP, OR4A7P, IGKV1D-42, RP11-400G3.3, RP11-504E21.1, CTD-2299E8.1, MAPRE1P1, CTD-2315A10.2, PGBD4P2, RP11-323K10.1, RP11-758H6.1, BRD9P1, RP6-127F18.2,
HMGB1P17, SSR1P2, RPSAP68, IGHV3-75, THAP12P4, RP11-485B17.10, OR4A43P, MLECP1, CTD-2593A12.3, ACTG1P23, ADAM20P3, RP11-391J13.1, GALP, H3P38, RP11-560B16.5, RP11-210K20.6, AL590763.5, EI24P3, OR7E35P, RP11-1167A19.6, RP11-487I5.4, RP11-383G6.4, HNRNPKP1, DHRS7C, OR7E26P,
RP11-777B9.1, SAP18P3, NECAP1P2, MTHFD2P7, RP11-546B8.3, MIPEPP1, ASS1P5, MBL3P, OR56A7P, MTATP6P4, RP11-25J3.2, AP001425.14, DDX11L8, RP11-216N21.1, CTC-490E21.13, RP11-430G17.1, CCKAR, MAGEE2, TCEAL5, RP11-2I17.1, SIGLEC9, HMGB3P11, RP11-465I4.3, RP11-345E19.2, FAM149B1P1,
CNPY1, AC005307.3, HNRNPLP1, API5P1, RP11-794C22.2, HMGB3P22, OR3A3, RP11-737O24.3, MAGEB10, PEBP4, RP11-629F19.1, MISFA, RP11-608O8.2, HNRNPA1P28, RCBTB2P1, MOXD2P, SMIM2, RP3-486D24.1, ACTG1P4, CHRM1, RP11-318K12.1, RP1-13D10.2, SPACA5, TCERG1L, XRCC6P2,
OPRPN, RP11-497J7.4, CFAP65, FAAP24, OR3B1P, RP11-1003J3.1, DDO, PRAMEF18, RP11-314N2.2, RGSL1, ARHGAP23P1, RP4-701O16.5, RPS4XP14, SEPTIN12, SIGLECL1, FOXN1, KCNS2, INCA1, SUCLA2P2, KRT18P55, RP11-147B8.4, CLEC1B, RP11-346I3.2, RP11-123C21.2, KRT16P1,
MUC22, RPL3L, NBPF22P, NIPSNAP3B, TRAV10, NHLH1, RP11-624D20.1, IQUB, RUNDC3A, SLC44A3, RP11-306I1.1, RP11-65N13.6, RP11-277J24.1, RP11-15G8.1, SLC10A2, SNX18P7, MDGA2, MTCO3P16, RP3-391O22.3, RP11-192M23.1, GAPDHP24, CSAG2, PRR5, WDR93, ROPN1B,
PKD1L3, UPP2, UGT3A1, RP3-406C18.2, KANK3, RPL12P6, HNRNPA1P40, SERPINA12, GDNF, MYL6P4, GNG7, NOX5, CTD-2349B8.1, POLR2J2, BRCC3P1, CDH9, GXYLT1P3, RLN3, GXYLT1P4, OR7E59P, LY9, RP11-257K9.8, KRT18P54, CDRT15P5, TTLL2,
KRT18P14, PRAMEF1, RP11-631M21.7, GOLGA6L22, TEX26, AC004980.10, SMLR1, FAM231B, RPL36AP48, TMEM191C, ST13P11, RP11-212D19.5, FXYD1, CICP9, VN1R21P, DPRX, KLRK1, DBIL5P2, AKIP1, PLA2G1B, RPL3P8, UGT1A11P, RGS14, KCNH7, RELCH,
RP11-452D2.2, INSC, GPR42, ACTL11P, AC074141.3, CD300E, HCRTR2, FNBP1P1, POM121L4P, MKRN3, TAC1, RP11-398A8.1, RP11-350G24.2, ADRA2B, SCRG1, RP11-334L9.1, CACNA1I, TRPV1, RP11-224O19.4, RP11-153I24.5, PPP1R17, RP11-381O7.3, ARHGAP15, RP11-775J23.2, LRRC36,
RPA4, RP11-106J23.1, ASB4, DDX11L16, RBMX2P5, CPA1, TBC1D3I, RP11-434C1.6, TRPM3, NAP1L6P, ZNF578, LRRC14B, OR7E158P, AC079753.5, FABP7, ERHP1, SPATA4, ZNF766, GEMIN6, POTED, AC004076.9, RP11-122L4.2, SNX29P2, CTB-23I7.3, CCDC77,
LAT, SUMO2P1, TEP1, OR1AB1P, ADCY2, RABL2B, RP11-1109M24.14, BNIP3P41, DSC2, CSAG3, CEACAM7, FTHL17, RP11-32B5.1, RP11-4K3__A.3, RAB6D, TAS2R13, AOC4P, SLC17A1, SVIL2P, TTLL13, RP11-484L7.1, KLC4, CDCP2, GAPDHP58, TTLL5,
INHBC, CASP14, TMEM105, RP11-24B13.2, GUSBP8, CFL1P1, BRSK1, PRSS1, AC073065.3, MKRN4P, RPL7P28, AKR1B1P7, GCSAM, CERS3, RP11-780M14.1, AC011043.2, AC011841.1, PSD, PLAC8L1, CH17-64J14.4, RP11-454F8.2, CYP4F8, ANKRD62, LRRC37A5P, CNN2P12
